eukaryotic translation initiation factor 4F complex
Gallus gallus, Gene Ontology annotations

The eukaryotic translation initiation factor 4F complex is composed of eIF4E, eIF4A and eIF4G; it is involved in the recognition of the mRNA cap, ATP-dependent unwinding of the 5'-terminal secondary structure and recruitment of the mRNA to the ribosome.

Identifier: GO:0016281
Synonyms: cytoplasmic cap-binding complex; eIF-4F
Parent terms: is a RNA cap binding complex; part of cytoplasm
Aspect: cellular component
Evidence codes: IBA biological aspect of ancestor; IEA electronic annotation

Genes annotated directly (3):
- EIF4G1 (eukaryotic translation initiation factor 4 gamma 1): part of, IBA; IEA
- EIF4G2 (eukaryotic translation initiation factor 4 gamma 2): part of, IBA; IEA
- OTUD6A (OTU deubiquitinase 6A): colocalizes with, IEA

Genes annotated directly: part of, IBA (5):
- EIF4E2 (eukaryotic translation initiation factor 4E family member 2)
- EIF4E1B (eukaryotic translation initiation factor 4E family member 1B)
- EIF4A2 (eukaryotic translation initiation factor 4A2)
- EIF4E3 (eukaryotic translation initiation factor 4E family member 3)
- EIF4G3 (eukaryotic translation initiation factor 4 gamma 3)
